Organism: Macaca mulatta
Source: Gene Ontology annotations
Aspect: biological process
Evidence codes: IEA electronic annotation

Genes annotated directly (2):
- GREM1 (gremlin 1, DAN family BMP antagonist): involved in, IEA
- SFRP1 (secreted frizzled related protein 1): involved in, IEA

Further genes annotated to more specific terms (10):
- UBASH3B (ubiquitin associated and SH3 domain containing B)
- CALCA (calcitonin related polypeptide alpha)
- KISS1 (KiSS-1 metastasis suppressor)
- GPR137 (G protein-coupled receptor 137)
- KISS1R (KISS1 receptor)
- INPP5D (inositol polyphosphate-5-phosphatase D)
- TMEM119 (transmembrane protein 119)
- DUSP18 (dual specificity phosphatase 18)
- CARTPT (CART prepropeptide)
- GPR137B (G protein-coupled receptor 137B)

GO term: negative regulation of bone remodeling
Any process that stops, prevents, or reduces the frequency, rate or extent of bone remodeling.
Identifier: GO:0046851
Synonyms: down regulation of bone remodeling; down-regulation of bone remodeling; downregulation of bone remodeling; negative regulation of bone remodelling
Parent terms: is a negative regulation of tissue remodeling; is a regulation of bone remodeling
Regulates: negatively regulates bone remodeling
Child terms with annotated genes: negative regulation of bone resorption (10)
